Organism: Homo sapiens
Source: miEAA, GO Annotations indirect mature

microRNAs (15):
hsa-miR-2053 hsa-miR-2355-5p hsa-miR-3120-5p hsa-miR-32-3p hsa-miR-4635 hsa-miR-4760-5p hsa-miR-488-3p hsa-miR-511-5p hsa-miR-569 hsa-miR-576-3p hsa-miR-633 hsa-miR-6507-3p hsa-miR-6830-3p hsa-miR-6888-3p hsa-miR-8061

microRNA set: ATP-dependent NAD(P)H-hydrate dehydratase activity (GO:0047453)
